Organism: Homo sapiens
Source: Enrichr library Rare Diseases AutoRIF ARCHS4 Predictions
Set type: genes associated with a disease
Resource: https://amp.pharm.mssm.edu/geneshot/

Genes (200):
LILRB2, HLA-B, FPR1, MSRB1, JAML, ARHGAP27, FFAR2, EVI2B, PLEKHG3, RASSF2, CTDSP1, SLC12A9, PROK2, ADGRE5, CCR3, CORO1A, PSTPIP1, STAT6, MUC21, NADK, FGL2, VNN2, HLA-E, HK3, LSP1,
NCF1, C19orf38, CR1, KCNQ1, CD1D, ALOX5, AQP9, RGS14, SIRPB2, PHOSPHO1, SLC46A2, VNN1, ARHGAP25, ZNF467, SECTM1, ZDHHC18, NOD2, PLCB2, MEGF9, TMEM154, STXBP2, VIPR1, RIPOR2, ARHGAP45, GRK2,
SPRR3, CRNN, FCGR3B, AC018755.18, GPX2, GMIP, CLEC4E, MNDA, MXD1, SLC11A1, PTAFR, VASP, LRCH4, MOB3A, HCK, YPEL3, SHKBP1, NFAM1, NBEAL2, HLA-A, TNFRSF1B, NCF4, SPI1, TREML2, NCF2,
IL6R, HCG27, LILRA6, CLEC7A, LILRB3, SIGLEC5, IL17RA, ADGRE3, TNFRSF10C, CD300LB, FCGR3A, AKNA, MYO1F, NLRC4, GLT1D1, SMAP2, LRP10, ADGRE2, PSD4, BTNL8, C5AR1, TNFRSF1A, THEMIS2, CXCR2, SUN2,
TRAPPC14, S100A9, HLA-C, IL1R2, ABCA7, PIK3CD, WAS, MMP25, EFHD2, CCDC88B, PILRA, IFITM2, RARA, HAL, NLRP12, LILRA5, CSF2RB, FCN1, TMEM127, LILRA2, OSCAR, FGR, KCNE3, CXCR1, SLC45A4,
APOBR, ARHGAP9, ARRB2, MGAM, SELPLG, TMEM71, SIGLEC9, NCF1B, MPEG1, KRT78, SIRPB1, VSIR, LRRC25, CPPED1, AP5B1, ABTB1, SSH2, CYTH4, ARHGAP26, TNFSF10, FKBP8, ADAM8, FPR2, LILRA1, FRAT2,
FRAT1, PLBD1, AOAH, DYSF, CHST15, RXRA, DPEP2, TLR4, R3HDM4, APOBEC3A, ARAP1, CSF3R, PRKCD, STEAP4, BTN3A1, CYP4F3, LITAF, P2RY13, ITGAX, NCF1C, TLR8, CEACAM3, LLNLF-173C4.2, TLR2, GCA,
HRH2, ARHGAP30, CDC42SE1, FGD3, TXNIP, BCL6, FMNL1, XPO6, RNF149, LRG1, FAM157A, ADGRG3, TREM1, ICAM3, RASGRP4, SIGLEC14, ITM2B, CTSS, IRF1, LYN, ATG16L2, TCIRG1, LFNG, GPSM3, HCLS1

Gene set: Fitz-Hugh-Curtis syndrome
